FMN adenylyltransferase activity
Danio rerio, Gene Ontology annotations

Catalysis of the reaction: ATP + FMN = diphosphate + FAD.

Identifier: GO:0003919
Synonyms: ATP:FMN adenylyltransferase activity
Parent terms: is a adenylyltransferase activity
Aspect: molecular function
Evidence codes: IBA biological aspect of ancestor; IEA electronic annotation; ISS sequence or structural similarity

Genes annotated directly (1):
- flad1 (flavin adenine dinucleotide synthetase 1): enables, IEA; ISS; IBA
